Organism: Homo sapiens
Source: Harmonizome dataset NURSA Protein Complexes
Set type: protein complex
Association: protein-protein complex associations by identification of protein in complex recovered using IP-MS
Measurement: protein complex by immuno-precipitation followed by mass spectrometry

Genes (90):
- RAVER1 (ribonucleoprotein, PTB binding 1)
- KHSRP (KH-type splicing regulatory protein)
- KNTC1 (kinetochore associated 1)
- DDX3Y (DEAD-box helicase 3 Y-linked)
- TRIM28 (tripartite motif containing 28)
- HSPB1 (heat shock protein family B (small) member 1)
- C4B (complement C4B (Chido/Rodgers blood group))
- FUBP1 (far upstream element binding protein 1)
- NUCLEOLIN (nucleolin multifunctional protein)
- NOLC1 (nucleolar and coiled-body phosphoprotein 1)
- DDX52 (DExD-box helicase 52)
- TOP1 (DNA topoisomerase I)
- XPO4 (exportin 4)
- HSPA5 (heat shock protein family A (Hsp70) member 5)
- SEPTIN2 (septin 2)
- ACR (acrosin)
- POLR1C (RNA polymerase I and III subunit C)
- NIBAN2 (niban apoptosis regulator 2)
- EEF1A2 (eukaryotic translation elongation factor 1 alpha 2)
- HNRNPM (heterogeneous nuclear ribonucleoprotein M)
- DDX5 (DEAD-box helicase 5)
- GLI1 (GLI family zinc finger 1)
- HSP90AA1 (heat shock protein 90 alpha family class A member 1)
- HSPA6 (heat shock protein family A (Hsp70) member 6)
- KIFC1 (kinesin family member C1)
- RPA1 (replication protein A1)
- SAMD1 (sterile alpha motif domain containing 1)
- TUBB4B (tubulin beta 4B class IVb)
- SEPTIN8 (septin 8)
- TUBB (tubulin beta class I)
- ARFGAP3 (ARF GTPase activating protein 3)
- RFC3 (replication factor C subunit 3)
- HSPA1L (heat shock protein family A (Hsp70) member 1 like)
- AFM (afamin)
- HDAC1 (histone deacetylase 1)
- RBBP5 (RB binding protein 5, histone lysine methyltransferase complex subunit)
- HSPA1B (heat shock protein family A (Hsp70) member 1B)
- RPL11 (ribosomal protein L11)
- DDX21 (DExD-box helicase 21)
- LMNA (lamin A/C)
- ACTG1 (actin gamma 1)
- ZNF585B (zinc finger protein 585B)
- MLH1 (mutL homolog 1)
- EXOSC4 (exosome component 4)
- RACGAP1 (Rac GTPase activating protein 1)
- DSP (desmoplakin)
- PCBP2 (poly(rC) binding protein 2)
- QKI (QKI, KH domain containing RNA binding)
- CTNND1 (catenin delta 1)
- NPM1 (nucleophosmin 1)
- TUBA1C (tubulin alpha 1c)
- RBM28 (RNA binding motif protein 28)
- HSPA8 (heat shock protein family A (Hsp70) member 8)
- RPLP0 (ribosomal protein lateral stalk subunit P0)
- FHL3 (four and a half LIM domains 3)
- SPATA7 (spermatogenesis associated 7)
- HSPA2 (heat shock protein family A (Hsp70) member 2)
- DDX17 (DEAD-box helicase 17)
- GNL3 (G protein nucleolar 3)
- EXOSC10 (exosome component 10)
- TPX2 (TPX2 microtubule nucleation factor)
- MAD1L1 (mitotic arrest deficient 1 like 1)
- ZNF26 (zinc finger protein 26)
- EIF4ENIF1 (eukaryotic translation initiation factor 4E nuclear import factor 1)
- RBBP7 (RB binding protein 7, chromatin remodeling factor)
- RFC4 (replication factor C subunit 4)
- PPP1CB (protein phosphatase 1 catalytic subunit beta)
- TUBB6 (tubulin beta 6 class V)
- GAPDH (glyceraldehyde-3-phosphate dehydrogenase)
- FIP1L1 (factor interacting with PAPOLA and CPSF1)
- KPNB1 (karyopherin subunit beta 1)
- SNRPA (small nuclear ribonucleoprotein polypeptide A)
- TUBA3E (tubulin alpha 3e)
- TOP2A (DNA topoisomerase II alpha)
- DGCR6 (DiGeorge syndrome critical region gene 6)
- PCBP1 (poly(rC) binding protein 1)
- APPL1 (adaptor protein, phosphotyrosine interacting with PH domain and leucine zipper 1)
- SEPTIN9 (septin 9)
- SRRM2 (serine/arginine repetitive matrix 2)
- TCP1 (t-complex 1)
- RPL7 (ribosomal protein L7)
- HSP90AB1 (heat shock protein 90 alpha family class B member 1)
- SFPQ (splicing factor proline and glutamine rich)
- MATR3 (matrin 3)
- NOP56 (NOP56 ribonucleoprotein)
- TUBB2A (tubulin beta 2A class IIa)
- SEPTIN7 (septin 7)
- ANXA2 (annexin A2)
- DGCR6L (DiGeorge syndrome critical region gene 6 like)
- DCD (dermcidin)

Gene set: BL1007 (WAPAL)
